Phenotype: Congenital diaphragmatic hernia
Species: Homo sapiens
Database: Human Phenotype Ontology gene annotations
Description: The presence of a hernia of the diaphragm present at birth.
Identifier: HP:0000776
Synonyms: Diaphragmatic hernia
Parent terms: is a Abnormality of the diaphragm; is a Hernia
Child terms with annotated genes: Aplasia of the left hemidiaphragm (6); Posterolateral diaphragmatic hernia (3); Morgagni diaphragmatic hernia (2); Central diaphragmatic hernia (2); Aplasia of the right hemidiaphragm (2)

Genes with this phenotype in their diseases (102):
- ABL1 (ABL proto-oncogene 1, non-receptor tyrosine kinase): congenital heart defects and skeletal malformations syndrome (OMIM:617602, 2/6)
- ADAMTS2 (ADAM metallopeptidase with thrombospondin type 1 motif 2): Dermatosparaxis Ehlers-Danlos syndrome (ORPHA:1901, occasional)
- ADAMTSL2 (ADAMTS like 2): Dermatosparaxis Ehlers-Danlos syndrome (ORPHA:1901, occasional)
- ADAT3 (adenosine deaminase tRNA specific 3): Intellectual disability-strabismus syndrome (ORPHA:363528, very rare)
- ALG9 (ALG9 alpha-1,2-mannosyltransferase): Gillessen-Kaesbach-Nishimura syndrome (OMIM:263210, 1/10)
- AMOTL1 (angiomotin like 1): craniofaciocardiohepatic syndrome (OMIM:621192, 1/1)
- ANAPC7 (anaphase promoting complex subunit 7): Ferguson-Bonni neurodevelopmental syndrome (OMIM:619699, 1/11)
- AR (androgen receptor): Non-syndromic posterior hypospadias (ORPHA:95706, occasional)
- ARID1B (AT-rich interaction domain 1B): Coffin-Siris syndrome 1 (OMIM:135900)
- B3GAT3 (beta-1,3-glucuronyltransferase 3): Larsen-like syndrome, B3GAT3 type (OMIM:245600, occasional)
- BRD4 (bromodomain containing 4): Cornelia de Lange syndrome (ORPHA:199, occasional)
- CD96 (CD96 molecule): C syndrome (ORPHA:1308, occasional)
- CHRNG (cholinergic receptor nicotinic gamma subunit): autosomal recessive multiple pterygium syndrome (OMIM:265000)
- CHST3 (carbohydrate sulfotransferase 3): Larsen-like syndrome, B3GAT3 type (OMIM:245600, occasional)
- CHUK (component of inhibitor of nuclear factor kappa B kinase complex): cocoon syndrome (OMIM:613630, 1/2)
- COX7B (cytochrome c oxidase subunit 7B): linear skin defects with multiple congenital anomalies 2 (OMIM:300887, 1/4); Microphthalmia with linear skin defects syndrome (ORPHA:2556, very frequent); linear skin defects with multiple congenital anomalies 1 (OMIM:309801)
- CPLX1 (complexin 1): Wolf-Hirschhorn syndrome (ORPHA:280, frequent)
- CTBP1 (C-terminal binding protein 1): Wolf-Hirschhorn syndrome (ORPHA:280, frequent)
- DACT1 (dishevelled binding antagonist of beta catenin 1): Craniorachischisis (ORPHA:63260, occasional)
- DHCR7 (7-dehydrocholesterol reductase): Smith-Lemli-Opitz syndrome (ORPHA:818, occasional)
- DIS3L2 (DIS3 like 3'-5' exoribonuclease 2): Perlman syndrome (OMIM:267000)
- DLL3 (delta like canonical Notch ligand 3): Autosomal recessive spondylocostal dysostosis (ORPHA:2311, occasional)
- EFEMP1 (EGF-like fibulin extracellular matrix protein 1): cutis laxa, autosomal recessive, type 1d (OMIM:620780, 2/2)
- EFEMP2 (EGF-like fibulin extracellular matrix protein 2): cutis laxa, autosomal recessive, type 1B (OMIM:614437, 1/1)
- EFNB1 (ephrin B1): Craniofrontonasal dysplasia (ORPHA:1520, occasional); craniofrontonasal syndrome (OMIM:304110)
- FLNA (filamin A): Neuronal intestinal pseudoobstruction (ORPHA:99811, frequent)
- GATA4 (GATA binding protein 4): 8p23.1 microdeletion syndrome (ORPHA:251071, occasional)
- GATA6 (GATA binding protein 6): heart defects, congenital, and other congenital anomalies (OMIM:600001, 3/4); Congenital diaphragmatic hernia (ORPHA:2140, very frequent); Pancreatic hypoplasia-diabetes-congenital heart disease syndrome (ORPHA:2255, very rare)
- GLI3 (GLI family zinc finger 3): Acrocallosal syndrome (ORPHA:36, occasional); Greig cephalopolysyndactyly syndrome (ORPHA:380, occasional)
- GPC3 (glypican 3): Simpson-Golabi-Behmel syndrome (ORPHA:373, occasional); Simpson-Golabi-Behmel syndrome type 1 (OMIM:312870, 2/7)
- GPC4 (glypican 4): Simpson-Golabi-Behmel syndrome (ORPHA:373, occasional)
- HCCS (holocytochrome c synthase): Microphthalmia with linear skin defects syndrome (ORPHA:2556, very frequent); linear skin defects with multiple congenital anomalies 1 (OMIM:309801)
- HDAC4 (histone deacetylase 4): 2q37 microdeletion syndrome (ORPHA:1001, occasional)
- HDAC8 (histone deacetylase 8): Cornelia de Lange syndrome (ORPHA:199, occasional)
- HES7 (hes family bHLH transcription factor 7): Autosomal recessive spondylocostal dysostosis (ORPHA:2311, occasional)
- HOXD13 (homeobox D13): VACTERL/VATER association (ORPHA:887, frequent)
- HYAL2 (hyaluronidase 2): Muggenthaler-Chowdhury-Chioza syndrome (OMIM:621063, 1/1)
- KCNA1 (potassium voltage-gated channel subfamily A member 1): Hereditary continuous muscle fiber activity (ORPHA:972, occasional)
- KDM3B (lysine demethylase 3B): Diets-Jongmans syndrome (OMIM:618846, 2/16)
- KDM6A (lysine demethylase 6A): Kabuki syndrome (ORPHA:2322, occasional)
- KIAA0586 (KIAA0586): short-rib thoracic dysplasia 14 with polydactyly (OMIM:616546, 1/8)
- KIF7 (kinesin family member 7): Acrocallosal syndrome (ORPHA:36, occasional)
- KMT2D (lysine methyltransferase 2D): Kabuki syndrome (ORPHA:2322, occasional)
- LETM1 (leucine zipper and EF-hand containing transmembrane protein 1): Wolf-Hirschhorn syndrome (ORPHA:280, frequent)
- LFNG (LFNG O-fucosylpeptide 3-beta-N-acetylglucosaminyltransferase): Autosomal recessive spondylocostal dysostosis (ORPHA:2311, occasional)
- LONP1 (lon peptidase 1, mitochondrial): Congenital diaphragmatic hernia (ORPHA:2140, very frequent)
- LRP2 (LDL receptor related protein 2): Donnai-Barrow syndrome (ORPHA:2143, frequent); Donnai-Barrow syndrome (OMIM:222448, 1/4)
- MAF (MAF bZIP transcription factor): Aymé-Gripp syndrome (ORPHA:1272, occasional)
- MAFB (MAF bZIP transcription factor B): multicentric carpo-tarsal osteolysis with or without nephropathy (OMIM:166300, 1/8)
- MAMLD1 (mastermind like domain containing 1): Non-syndromic posterior hypospadias (ORPHA:95706, occasional)
- MAP3K7 (mitogen-activated protein kinase kinase kinase 7): cardiospondylocarpofacial syndrome (OMIM:157800, 1/6)
- MAU2 (MAU2 sister chromatid cohesion factor): Cornelia de Lange syndrome (ORPHA:199, occasional)
- MCTP2 (multiple C2 and transmembrane domain containing 2): Distal deletion 15q syndrome (ORPHA:1596, frequent)
- MED12 (mediator complex subunit 12): Hardikar syndrome (ORPHA:1415, occasional)
- MED16 (mediator complex subunit 16): Guillouet-Gordon syndrome (OMIM:621220, 1/20)
- MESP2 (mesoderm posterior bHLH transcription factor 2): Autosomal recessive spondylocostal dysostosis (ORPHA:2311, occasional)
- MID1 (midline 1): Opitz GBBB syndrome (ORPHA:2745, occasional)
- MN1 (MN1 proto-oncogene, transcriptional regulator): CEBALID syndrome (OMIM:618774, 2/21)
- MTHFR (methylenetetrahydrofolate reductase): Isolated anencephaly (ORPHA:563609, occasional)
- MYRF (myelin regulatory factor): cardiac-urogenital syndrome (OMIM:618280, 1/2)
- MYT1L (myelin transcription factor 1 like): MYT1L-related developmental delay-intellectual disability-obesity syndrome (ORPHA:647799, very rare)
- NDUFB11 (NADH:ubiquinone oxidoreductase subunit B11): Microphthalmia with linear skin defects syndrome (ORPHA:2556, very frequent); linear skin defects with multiple congenital anomalies 1 (OMIM:309801)
- NELFA (negative elongation factor complex member A): Wolf-Hirschhorn syndrome (ORPHA:280, frequent)
- NIPBL (NIPBL cohesin loading factor): Cornelia de Lange syndrome (ORPHA:199, occasional); Cornelia de Lange syndrome 1 (OMIM:122470, 1/30)
- NOTCH3 (notch receptor 3): autosomal recessive cerebral arteriopathy with subcortical infarcts and leukoencephalopathy 1 (OMIM:621295, 1/11)
- NSD2 (nuclear receptor binding SET domain protein 2): Wolf-Hirschhorn syndrome (ORPHA:280, frequent)
- PBX1 (PBX homeobox 1): congenital anomalies of kidney and urinary tract syndrome with or without hearing loss, abnormal ears, or developmental delay (OMIM:617641)
- PCNA (proliferating cell nuclear antigen): ataxia-telangiectasia-like disorder 2 (OMIM:615919, 1/4); PCNA-related progressive neurodegenerative photosensitivity syndrome (ORPHA:438134, occasional)
- PIGG (phosphatidylinositol glycan anchor biosynthesis class G (EMM blood group)): Wolf-Hirschhorn syndrome (ORPHA:280, frequent)
- PIGN (phosphatidylinositol glycan anchor biosynthesis class N): Fryns syndrome (ORPHA:2059, very frequent); multiple congenital anomalies-hypotonia-seizures syndrome 1 (OMIM:614080, occasional)
- PLS3 (plastin 3): hernia, anterior diaphragmatic (OMIM:306950)
- POGZ (pogo transposable element derived with ZNF domain): White-Sutton syndrome (ORPHA:468678, very rare); intellectual disability-microcephaly-strabismus-behavioral abnormalities syndrome (OMIM:616364, 3/18)
- PORCN (porcupine O-acyltransferase): focal dermal hypoplasia (OMIM:305600); Focal dermal hypoplasia (ORPHA:2092, occasional)
- PSKH1 (protein serine kinase H1): cholestasis, progressive familial intrahepatic, 13 (OMIM:620962, 1/1)
- RAD21 (RAD21 cohesin complex component): Cornelia de Lange syndrome (ORPHA:199, occasional)
- RARB (retinoic acid receptor beta): microphthalmia, syndromic 12 (OMIM:615524, 6/6)
- RIPPLY2 (ripply transcriptional repressor 2): Autosomal recessive spondylocostal dysostosis (ORPHA:2311, occasional)
- RLIM (ring finger protein, LIM domain interacting): intellectual disability, X-linked 61 (OMIM:300978, very rare)
- RPS26 (ribosomal protein S26): Diamond-Blackfan anemia 10 (OMIM:613309, occasional)
- RPS28 (ribosomal protein S28): Diamond-Blackfan anemia 15 with mandibulofacial dysostosis (OMIM:606164, 1/2)
- RSPO2 (R-spondin 2): Humerofemoral Hypoplasia with Radiotibial Ray Deficiency (OMIM:618022, 1/4)
- SEC31A (SEC31 homolog A, COPII component): neurodevelopmental disorder with spastic quadriplegia, optic atrophy, seizures, and structural brain anomalies (OMIM:618651, 1/2)
- SF3B4 (splicing factor 3b subunit 4): Nager acrofacial dysostosis (OMIM:154400, 1/9)
- SH2B1 (SH2B adaptor protein 1): Proximal 16p11.2 microdeletion syndrome (ORPHA:261197, very rare)
- SIN3A (SIN3 transcription regulator family member A): 15q24 microdeletion syndrome (ORPHA:94065, occasional); chromosome 15q24 deletion syndrome (OMIM:613406, 1/1)
- SLC2A10 (solute carrier family 2 member 10): arterial tortuosity syndrome (OMIM:208050, 7/15)
- SMAD2 (SMAD family member 2): Loeys-Dietz syndrome 6 (OMIM:619656, 2/8)
- SMC1A (structural maintenance of chromosomes 1A): developmental and epileptic encephalopathy, 85, with or without midline brain defects (OMIM:301044, 1/1); Cornelia de Lange syndrome (ORPHA:199, occasional)
- SMC3 (structural maintenance of chromosomes 3): Cornelia de Lange syndrome (ORPHA:199, occasional)
- STAG2 (STAG2 cohesin complex component): Mullegama-Klein-Martinez syndrome (OMIM:301022, very rare)
- STRA6 (signaling receptor and transporter of retinol STRA6): microphthalmia, syndromic 9 (OMIM:601186, 1/3); Matthew-Wood syndrome (ORPHA:2470, frequent)
- TBX6 (T-box transcription factor 6): Autosomal recessive spondylocostal dysostosis (ORPHA:2311, occasional)
- TRAIP (TRAF interacting protein): Seckel syndrome 9 (OMIM:616777)
- TRRAP (transformation/transcription domain associated protein): developmental delay with or without dysmorphic facies and autism (OMIM:618454, 1/24)
- UNC13A (unc-13 homolog A): neurodevelopmental disorder with hypotonia, epilepsy, and absent speech (OMIM:621455, 1/1)
- VANGL2 (VANGL planar cell polarity protein 2): Isolated anencephaly (ORPHA:563609, occasional)
- WLS (Wnt ligand secretion mediator): Zaki syndrome (OMIM:619648, 1/9)
- WNT3 (Wnt family member 3): tetraamelia syndrome 1 (OMIM:273395, 1/3)
- WNT4 (Wnt family member 4): SERKAL syndrome (OMIM:611812, 1/3); SERKAL syndrome (ORPHA:139466, frequent)
- WNT7B (Wnt family member 7B): Matthew-Wood syndrome (ORPHA:2470, frequent)
- WT1 (WT1 transcription factor): Meacham syndrome (ORPHA:3097, very frequent); Denys-Drash syndrome (OMIM:194080)
- ZFPM2 (zinc finger protein, FOG family member 2): diaphragmatic hernia 3 (OMIM:610187, 18/19); Congenital diaphragmatic hernia (ORPHA:2140, very frequent)

Genes in whose patients this phenotype was looked for and not seen (2):
- EMILIN1 (elastin microfibril interfacer 1): arterial tortuosity-bone fragility syndrome (OMIM:620908, 0/6)
- FBLN5 (fibulin 5): cutis laxa, autosomal recessive, type 1A (OMIM:219100, 0/2)

Further genes annotated to more specific terms (7):
- ALDH1A2 (aldehyde dehydrogenase 1 family member A2)
- CDC42BPB (CDC42 binding protein kinase beta)
- LTBP4 (latent transforming growth factor beta binding protein 4)
- NDUFAF5 (NADH:ubiquinone oxidoreductase complex assembly factor 5)
- NR2F2 (nuclear receptor subfamily 2 group F member 2)
- PPM1D (protein phosphatase, Mg2+/Mn2+ dependent 1D)
- SMARCB1 (SWI/SNF related BAF chromatin remodeling complex subunit B1)
